Gene set: PMC6042708-pone.0199349.s005.xlsx-PLK kinases-Gene Name PLK1
Species: Homo sapiens
Database: Enrichr library Rummagene kinases
Study: PMC6042708
Set type: gene sets mined from supplementary tables of open-access papers
Resource: https://rummagene.com/

Genes (91):
AAK1, ABCC1, ACLY, ADAR, AHCTF1, AJUBA, ANAPC5, ATF2, BICD1, BRCA1, BRD2, BRD4, BUB1, CBX5, CCP110, CDC20, CDC23, CDCA8, CDK13, CDKN1B, CENPC, CENPF, CENPT, CENPU, CEP170,
CEP250, CEP43, CETN2, CLASP1, CNTLN, CPAP, DDX41, DOCK7, DSN1, E2F3, E2F4, EPB41, ERCC6, FANCD2, GTF3C3, H1-4, HDGF, HSF1, HSP90AA1, HSP90AA4P, INCENP, INPP5D, JUN, KIF2C, KIFC1,
KIZ, KNL1, KPNA2, MAP4K1, MCM2, MKI67, MRE11, NCK2, NEDD1, NUDC, NUP107, NUP98, OFD1, PBRM1, PCM1, PKMYT1, PKN1, PSMA5, PTPN2, RANBP2, RBL1, RBL2, RBM15, RECQL5, SGO2,
SLX4, SMAD2, STK10, STUB1, SUMO1, SUZ12, TACC3, TOPBP1, TP53, TP53BP1, TSC2, UBE2C, UHRF1, USP20, WRNIP1, ZMYM2
